Organism: Homo sapiens
Source: Enrichr library ProteomicsDB 2020
Set type: proteins with high abundance in a cell line or tissue by mass spectrometry
Resource: https://www.proteomicsdb.org/

Genes (170):
ARMC9, MAP1B, WDR54, SH3GL1, PHF12, PIBF1, APBB2, TRIO, POLR1H, SREBF2, ARHGAP39, BARD1, PBK, IGFBP5, SSH2, LATS1, LMTK2, NFIX, KANK1, SNX14, TNRC6A, MAPRE3, EPC1, TRERF1, DOHH,
METTL2A, MED29, NAV1, KANK2, AP3M2, MLLT11, PIN1, UCHL1, MTPN, SYAP1, EIF5A, COL5A1, FKBP14, PRKAR1A, EML1, GATAD1, IGF2, BCOR, SYNJ2, MTCL2, MANSC1, UACA, HINT1, PLXNA2, FBXO9,
AKR1B1, SHCBP1, HOMER3, SPDL1, TNS3, AKT1S1, ARF4, KDM6A, EIF3G, FKBP7, CBFA2T2, STARD13, WDR47, ITGB8, HNRNPA1, CASZ1, PCGF3, ACLY, LAMB1, PDE4D, BLMH, POLI, LAMA4, NQO1, BAG3,
TPCN1, ID1, MPDZ, VIM, RGL2, SERPINB6, FAM114A1, TMSB10, TP53, SMURF2, MAPK8IP3, SEMA3C, MVP, BCAR1, DYNLT3, CALD1, UBE2B, REST, CNOT4, IFRD1, ATG9A, RASA1, USP40, CSPP1, AHDC1,
HEXB, LYST, BLTP3A, TPT1, CLEC3B, RPS7, TXNRD1, FAAP100, FCER1G, CROT, SYNJ1, CUEDC1, NDEL1, KATNAL1, TBX3, HTRA1, EDIL3, CNRIP1, PSMC5, TBCA, TNRC18, CPEB4, NFIC, DPYSL3, FKBP1A,
LARP6, SQSTM1, PHLDA1, RPL10, SPIRE1, TTC21B, HCFC2, LRRK1, HERC4, PLAU, ZNF277, FOSL1, TGFBI, TNC, SLFN11, SPA17, PRSS23, PDE4DIP, AHSG, PDE5A, NCAPH2, CALU, LGALS1, DNAJB4, FBXO30,
RILPL1, MAT2A, EVI5, SYNPO, NEFL, BAD, CBR3, TPM4, ZBTB2, BMP2K, TMSB4X, CD109, SENP6, ADAT1, PDRG1, CBR1, TIMP3, ZYX, GTF2IRD1, STXBP4

Gene list: Brain SF-295 BTO:0004213 SF295 NCI60
